Organism: Homo sapiens
Source: miEAA, GO Annotations indirect mature

microRNAs (1):
- hsa-miR-18a-5p

microRNA set: follicular B cell differentiation (GO:0002316)
